GO term: 'de novo' pyrimidine nucleobase biosynthetic process
Species: Rattus norvegicus
Database: Gene Ontology annotations
Description: The chemical reactions and pathways resulting in the formation of pyrimidine nucleobases, 1,3-diazine, organic nitrogenous bases, beginning with the synthesis of a pyrimidine ring from simpler precursors.
Identifier: GO:0006207
Synonyms: 'de novo' pyrimidine base anabolism; 'de novo' pyrimidine base biosynthesis; 'de novo' pyrimidine base biosynthetic process; 'de novo' pyrimidine base formation; 'de novo' pyrimidine base synthesis
Parent terms: is a pyrimidine nucleobase biosynthetic process
Aspect: biological process
Evidence codes: IBA biological aspect of ancestor; IDA direct assay; IEA electronic annotation; ISO sequence orthology

Genes annotated directly (5):
- Cmpk1 (cytidine/uridine monophosphate kinase 1): involved in, IEA
- Umps (uridine monophosphate synthetase): involved in, IEA
- Dhodh (dihydroorotate dehydrogenase): involved in, IDA PMID:1476792; IEA; IBA
- Cps1 (carbamoyl-phosphate synthase 1): involved in, IEA
- Cad (carbamoyl-phosphate synthetase 2, aspartate transcarbamylase, and dihydroorotase): involved in, IDA PMID:1476792; IEA; IBA; ISO

Genes annotated directly: involved in, ISO (4):
Mtor, Tyms, Dhfr, Shmt1
